TGM5 (Homo sapiens): relations recorded in MSigDB transcription factor motif sets

TGM5 has its expression controlled by AR; MYB; NF1; YY1.